GO0035097 histone methyltransferase complex
Mus musculus, miEAA, miRWalk GO mature

microRNAs (18):
mmu-miR-15a-5p, mmu-miR-758-3p, mmu-miR-155-5p, mmu-miR-30e-5p, mmu-miR-181a-5p, mmu-miR-136-5p, mmu-miR-26a-5p, mmu-miR-7b-5p, mmu-miR-149-5p, mmu-let-7b-5p, mmu-miR-340-5p, mmu-miR-9-5p, mmu-miR-223-3p, mmu-miR-541-5p, mmu-miR-362-5p, mmu-miR-34b-5p, mmu-miR-17-5p, mmu-miR-324-3p
